Organism: Homo sapiens
Source: miEAA, miRTarBase mature

microRNAs (2):
hsa-miR-122-5p, hsa-miR-503-3p

microRNA set: IFNA1
